enriched for unknown TF motif CTCNANGTGNY (M62.1)
Homo sapiens, Blood transcription modules (Li and others, 2014)

Genes (12):
GXYLT2, HHIP, PTK2, ELOVL4, DTX3, ASIC1, ENG, MGC5566, SMPD3, EBF1, TMPRSS3, VSIG10
